# HP_SPARSE_SCALP_HAIR

Organism: Homo sapiens
Source: MSigDB 2026.2.Hs, Human Phenotype Ontology

Sparse scalp hair. Decreased number of hairs per unit area of skin of the scalp. [PMID:19125436, PMID:28061825]

Members (159):
AARS1, ACD, ADAM17, ADNP, AHSG, ANTXR1, APC2, APCDD1, ARID1A, ARID1B, ARID2, ATR, ATRIP, ATRX, AXIN2, B3GALT6, B4GALT7, BANF1, BICRA, BORCS8, BRAF, C3orf52, CACNA1C, CARS1, CAV1,
CBS, CDC42BPB, CDH23, CDH3, CDSN, CENPE, CEP152, CEP295, CEP63, CLDN1, CPAP, CRIPT, CST6, DBR1, DCLRE1B, DKC1, DNA2, DONSON, DPF2, DPH1, DPH2, DSC3, DSG4, EDARADD, EIF5A,
EPS8L3, ERCC2, ERCC3, EXT1, FAS, FIG4, GJA1, GJB2, GJB6, GNB2, GTF2E2, GTF2H5, GTPBP2, HDAC4, HLA-DRA, HLA-DRB1, HR, HRURF, IFT140, IGF1R, IKBKG, IPO8, ITGA3, ITGB6, ITPR3,
JUP, KANK2, KAT6B, KDM1A, KIFBP, KRT17, KRT25, KRT6B, KRT74, LEF1, LIPH, LMNA, LPAR6, LSS, LTV1, MAF, MAU2, MBTPS2, MED25, MPLKIP, NAXD, NECTIN4, NFKBIA, NHP2, NIN,
NOP10, NR3C1, NSD1, NSMCE2, NTRK1, NUP85, OCRL, ODC1, PARN, PCGF2, PCNT, PLK4, POLR3A, PPP1CB, PPP1R13L, PRKD1, PTPN22, RAD21, RBBP8, RECQL4, RIN2, RIPK4, RMP64, RNF113A, RNU12,
RNU4ATAC, RPL21, RTEL1, SHOC2, SLC25A24, SMARCA2, SMARCA4, SMARCB1, SMARCC2, SMARCD1, SMARCE1, SNRPE, SOX11, SOX18, SOX4, SPINK5, TARS1, TERC, TERT, TINF2, TP53, TP63, TRAIP, TRPS1, TSPEAR,
UBA2, UBR1, USP48, USP8, VAC14, WLS, WNT10A, WRN, ZBTB20

Exact source: HP:0002209
